microRNA set: gap junction assembly (GO:0016264)
Species: Rattus norvegicus
Database: miEAA, GO Annotations indirect mature

microRNAs (1):
rno-miR-1-3p
